# ZNF626 (zinc finger protein 626)

Organism: Homo sapiens
Source: ChEA3 tissue library, adipose
Content: genes co-expressed with the factor in samples of this tissue

Co-expressed genes (300):
ZNF708 TTC21B POLK ZNF555 TOGARAM1 ZNF780B MCPH1 ZNF776 THAP6 ZNF808 PUS7L TMEM161B USP45 KANSL1L BRWD1 ZNF790 ZNF292 ZNF280D TMEM106B ZNF737 ZNF649 ZNF611 PGGT1B SCAI ZNF529
ZNF417 ZNF780A DMXL1 MTAP APLF ZNF542P ZNF141 ANKRD26 PHF20L1 TMED8 ZNF486 UBR3 ZNF451 DDHD1 ZNF701 ZNF773 GPATCH2L MKLN1 ZNF429 EDRF1 UBE3A PRDM5 CLASP2 ZNF549 ZNF675
CAPS2 TYW5 AVL9 RAD9B FMO5 MCM9 ZNF587B SCAF11 XRN1 ZNF235 ZNF197 VPS13A TBL1XR1 BDP1 GTPBP10 ZNF624 ERCC6L2 ZNF347 CHD9 DDX6 ZNF354C DZIP3 GCFC2 ZNF714 ZDBF2
MTERF1 INO80D RIF1 ATL3 SMIM8 SMAD2 ZNF136 ZNF81 CLOCK VPS13C CUL5 ZNF264 SPG11 ATAD2B MPHOSPH9 PFN1P2 SHPRH LONP2 CTD-2245F17.3 ZNF615 ZBTB44 APPBP2 ZNF614 CTD-2554C21.2 PTAR1
KLHL24 CPLANE1 REST AK9 RBMS3 INTS2 SLC30A4 ARHGAP5 ZBTB37 ZNF493 BRAF ZNF680 GCC2 PGBD2 ZNF484 RB1CC1 PCBD2 ZNF480 ZNF225 TRPM7 ZNF644 TRAF6 PIKFYVE ZNF17 ZNF667
MIA3 AKAP11 HELZ ZNF587 DIS3 ZNF782 PIK3C2A RP11-33B1.1 LIN54 FANCM FBXL4 KDM5A NPAT SECISBP2L BLTP1 USF3 RBAK CCSER2 PPIP5K2 KCNV1 CEP350 SETX IGFL4 MIB1 NSUN3
ZNF91 ZNF564 DNAJB14 MTHFD2L ZNF841 CCDC7 PPP6R3 ZNF595 MAP3K2 CFL1P1 ZNF606 LCORL KLHL28 ZFYVE16 ZNF283 TRIP11 DNAJC24 RBM12B LTN1 YAF2 SRD5A1 BTBD8 ELK4 ZNF623 PHF3
ZNF543 ZNF765 ZNF431 SBF2 RP11-646I6.3 DNAJC16 CCDC90B ATF7IP ZNF148 PHC3 WHAMMP3 GOLGA4 KIAA0825 MLH3 SYDE2 ZNF470 ZMYM4 ZNF208 NSD3 ZNF621 ZNF616 SRFBP1 ATE1 COA1 RP11-749H20.3
EXOC8 PLEKHA5 B4GALNT2 LRIG2 ZNF107 POFUT3 ADAM32 SENP6 CCDC148 ZNF525 RAB3GAP2 ZNF195 SLC22A25 MFAP3 PLEKHM3 ZC3H6 PTPN4 BAZ2B MED13 ATG2B SNX18P3 CCNT1 PUS10 WASHC4 STK3
RP11-9J18.1 KRIT1 ZBTB24 PCNX1 MTPAP VCPIP1 RPL23AP82 ATF2 SLC35A3 N4BP2 LRRC58 MAGI2 ZBTB41 ZNF605 ZNF586 HCFC2 KIAA0586 GPR155 ZNF41 XPO4 MON2 PDS5A CFAP69 CDC73 DIAPH2
CCDC91 ZNF441 BIRC6 ZBTB35 TOR1AIP2 CYP20A1 ZNF260 RO60 DLEU1 TRIM23 ATRX METTL15 AKAP9 PDE12 AMN1 ZBTB10 N4BP2L2 EFHC1 ZNF233 ZNF814 ARL5A NRDE2 PHACTR2 TIGD1 LNPEP
SYNJ2BP ZNF552 UBXN2A EPC1 SNTB2 THUMPD1 PIK3CA ACAP2 ZNF442 STAM2 MIS18BP1 LATS1 TASOR ZNF674 MAK MSH3 ZNF772 GIGYF2 UBE4A SERINC5 CHMP1B2P DICER1 JMY ZNF471 FNIP1
